Organism: Caenorhabditis elegans
Source: WormEnrichr library GO Molecular Function GeneRIF Predicted zscore
Set type: genes predicted for the term from their co-expression with genes already linked to it

Genes (200):
cnk-1 T10D4.6 tsct-2 zfp-1 inx-7 lag-1 jnk-1 cpna-3 kin-4 rom-4 eipr-1 maco-1 wdr-20 ehbp-1 dpy-21 ceh-44 pho-5 C06A5.3 gcy-19 tbp-1 nhr-243 mex-6 aap-1 R10F2.5 mip-2
rgs-6 pqn-59 gei-17 samp-1 C16C8.12 xpo-1 ccz-1 ptp-3 dcap-2 Y45G5AM.9 noca-1 pis-1 unc-2 mel-11 M01E5.3 tdpt-1 picc-1 Y53G8AL.1 F53C11.5 cbp-1 ppk-2 unc-40 mig-38 cam-1 F31B9.3
apx-1 nhr-20 pde-3 plx-2 vps-50 tbc-8 ikke-1 F23D12.2 Y50D4C.6 pqn-87 dvc-1 F35A5.8 tcab-1 syd-1 npr-42 F55H2.7 lat-1 mask-1 dip-2 baz-2 pqn-41 meg-1 K09F5.6 R06C7.2 nhr-66
mtm-6 nhr-274 cls-3 dog-1 par-3 set-16 ZK287.1 F41H10.3 bris-1 sumv-1 phac-1 W09G3.6 C50F2.2 supr-1 hmp-2 tol-1 nhr-71 sam-10 tbc-20 iglr-3 T26A5.6 T11G6.5 mbk-2 M02E1.1 ZK1307.7
cyb-2.1 phkb-1 coh-1 zif-1 snx-27 C33A11.2 ing-3 daf-5 csk-1 pos-1 cyb-2.2 znf-236 jip-1 num-1 Y55F3AM.5 jmjd-2 chin-1 grk-1 R04E5.8 lin-59 zer-1 tag-266 gex-5 efn-4 nhl-2
rgs-1 F47G4.4 F07C6.4 mapk-15 T04C9.1 C29H12.6 K09E3.7 ceh-58 set-14 nlr-1 F55A12.5 rog-1 nhl-3 unc-26 vab-1 puf-6 kel-1 gld-3 let-526 C32D5.10 zag-1 Y41E3.7 sup-17 mab-20 daf-1
ehs-1 wnk-1 Y57G11C.33 ZK524.4 pig-1 Y54G2A.26 spk-1 tsen-54 ztf-8 dmd-9 Y50D7A.8 sur-2 K10C3.4 spn-4 rin-1 C50B6.3 C50E3.5 mtm-3 tres-1 B0511.12 T28B11.1 unc-34 miz-1 zipt-11 rpi-2
oma-2 ric-7 ZK809.5 ztf-1 egl-27 M01B12.4 unc-71 F28E10.1 meg-2 C01F1.6 zyg-11 tbx-36 dgk-4 F48A11.4 M04F3.5 Y43F8C.3 fmil-1 pup-2 lst-6 zhp-4 daf-19 pgap-1 pie-1 hsf-1 osm-3

Gene list: phosphatase binding (GO:0019902)
